# ion transmembrane transport (GO:0034220)

Organism: Danio rerio
Source: FishEnrichr library GO Biological Process 2018
Set type: genes annotated to a Gene Ontology biological process

Genes (51):
slc13a4, chrnb5b, gabrg2, chrna4b, gabrr1, glra4a, glra3, gabra6a, slc13a1, glra4b, p2rx3b, chrnb4, gabrb3, LOC100330554, p2rx4a, glra1, gabra2a, p2rx1, slc13a3, glrba, gabrb2a, chrnb1, p2rx2, gabrd, glrbb,
chrnb2, p2rx5, gabrb4, lrrc8da, gabra6b, lrrc8db, slc22a7b.1, gabrb1, p2rx3a, p2rx7, p2rx8, glra2, si:ch73-380n15, chrnb5a, tsen54, lrrc18a, slc13a5a, slc13a2, p2rx4b, LOC562831, LOC798522, gabrg1, lrrc8c, slc13a5b, chrnb1l,
slc22a7a
